Gene list: GOBP_NEGATIVE_REGULATION_OF_NOREPINEPHRINE_SECRETION
Species: Mus musculus
Database: MSigDB 2026.2.Mm, GO biological process
Description: negative regulation of norepinephrine secretion
Exact source: GO:0010700

Members (11):
Adra2a, Adra2c, Agtr2, Crh, Crhr2, Ghsr, Hc, P2ry1, P2ry12, Ptger3, Ptgs1
